inositol-1,3,4,5,6-pentakisphosphate 3-phosphatase activity
Macaca mulatta, Gene Ontology annotations

Catalysis of the reaction: 1D-myo-inositol 1,3,4,5,6-pentakisphosphate + H2O = 1D-myo-inositol 1,4,5,6-tetrakisphosphate + phosphate.

Identifier: GO:0030351
Parent terms: is a inositol pentakisphosphate phosphatase activity
Aspect: molecular function
Evidence codes: IEA electronic annotation

Genes annotated directly (1):
- PTEN (phosphatase and tensin homolog): enables, IEA
